# regulation of Wnt signaling pathway

Organism: Homo sapiens
Source: Harmonizome dataset GO Biological Process Annotations 2023
Set type: biological process
Association: gene-biological process associations from curated gene annotations
Measurement: association by literature curation

Any process that modulates the frequency, rate or extent of the activity of the Wnt signal transduction pathway. (Gene Ontology, GO_0030111)

Genes (110):
AMER1 AMER2 AMER3 APCDD1 APP ATP6AP2 ATP6V0C ATP6V1C2 BMP2 BTRC CBY1 CCNY CCNYL1 CCNYL2 CDC73 CDK14 CER1 CITED1 CMAHP CRBN CSNK2A1 CTNNBIP1 CTNND2 CXXC4 DAAM2
DACT1 DACT3 DCDC2 DEPDC1B DISC1 DKK1 DKK4 EMD FAM53B FGFR2 FOLR1 FOXL1 FRZB FZD7 GNAQ GPC3 GPI GRB10 GSKIP HHEX HIC1 HMGXB4 ITGA3 KANK1 KREMEN1
LGR6 LOC102724928 LRP1 LRRK2 MACF1 MDFI MDFIC NKD1 NKD2 NOTUM NXN OTULIN PPP1CA PPP2CA PPP2R1A PRKN PSEN1 RACK1 RNF14 RNF43 RSPO1 RSPO2 RSPO3 RSPO4 SALL1
SFRP1 SFRP2 SFRP4 SFRP5 SHISA2 SKI SMARCA4 SNX3 SOST SOSTDC1 SOX30 SOX7 SPIN1 STK11 SULF1 SULF2 SUMO1 TAX1BP3 TCF7L1 TERT TIAM1 TLE1 TLR2 TMEM237 TNFAIP3
TRABD2A TRABD2B TSC2 TSKU VGLL4 WIF1 WLS WWOX ZNF703 ZRANB1

Link: http://amigo.geneontology.org/amigo/term/GO_0030111
